Organism: Mus musculus
Source: CellMarker 2.0
Tissue: Embryo
Condition: normal

Marker genes (5):
- Egr2 (early growth response 2): experiment (PMID 35063128)
- Gbx2 (gastrulation brain homeobox 2): experiment (PMID 30581079)
- Hoxa2 (homeobox A2): experiment (PMID 35063128)
- Hoxb2 (homeobox B2): experiment (PMID 30581079)
- Irx3 (Iroquois related homeobox 3): experiment (PMID 30581079)

Cell type: Anterior hindbrain cell, Embryo
Papers: Identification of Embryonic Neural Plate Border Stem Cells and Their Generation by Direct Reprogramming from Adult Human Blood Cells. Cell stem cell 2019 (PMID 30581079) | Multi-layered regulation of neuroectoderm differentiation by retinoic acid in a primitive streak-like context. Stem cell reports 2022 (PMID 35063128)
